Organism: Homo sapiens
Source: Harmonizome
SNP-phenotype associations curated by ClinVar users from various sources

## X-linked syndromic mental retardation, Nascimento type
Genes: UBE2A

## Cataract, autosomal dominant, multiple types, with microcornea
Genes: CRYAA

## Fibrosis of extraocular muscles, congenital, 2
Genes: PHOX2A

## Peripheral demyelinating neuropathy, central dysmyelination, Waardenburg syndrome, and Hirschsprung disease
Genes: POLR2F

## Spondyloepimetaphyseal dysplasia, Aggrecan type
Genes: ACAN

## Sacral agenesis with vertebral anomalies
Genes: TBXT

## Combined oxidative phosphorylation deficiency 17
Genes: ELAC2

## Osteogenesis imperfecta type 15
Genes: WNT1

## Autosomal recessive hypohidrotic ectodermal dysplasia syndrome
Genes: EDAR, EDARADD

## Hypothyroidism, congenital, nongoitrous, 6
Genes: THRA

## Peroxisome biogenesis disorder 11A
Genes: PEX13

## Deficiency of 2-methylbutyryl-CoA dehydrogenase
Genes: ACADSB

## Brugada syndrome 1
Genes: SCN5A

## Deficiency of steroid 11-beta-monooxygenase
Genes: CYP11B1

## Distal hereditary motor neuronopathy type 2A
Genes: HSPB8

## Neuropathy, hereditary sensory, with spastic paraplegia, autosomal recessive
Genes: CCT5

## Polyglandular autoimmune syndrome, type 1
Genes: AIRE

## Agammaglobulinemia 7, autosomal recessive
Genes: PIK3R1

## Oto-palato-digital syndrome, type II
Genes: FLNA

## Loeys-Dietz syndrome 2
Genes: TGFBR2

## Spastic paraplegia 30, autosomal recessive
Genes: KIF1A

## Fluorouracil response
Genes: DPYD

## Congenital order of glycosylation type 1r
Genes: DDOST

## Microcytic anemia
OMIM mapping confirmed by DO. [SN]. (Human Disease Ontology, DOID_11252)
Genes: TMPRSS6

## Thyroid dyshormonogenesis 1
Genes: SLC5A5

## Caudal regression syndrome
Genes: VANGL1

## Fetal hemoglobin quantitative trait locus 5
Genes: BCL11A

## Orofacial cleft 11
Genes: BMP4

## Mental retardation, autosomal dominant 7
Genes: DYRK1A

## Glycogen storage disease type 1A
Glycogenosis due to glucose-6-phosphatase deficiency (G6P) type a, or glycogen storage disease (GSD) type 1a, is a type of glycogenosis due to G6P deficiency (see this term). (Orphanet Rare Disease Ontology, Orphanet_79258)
Genes: G6PC1


Collection: ClinVar Gene-Phenotype Associations
